# PMC11125956__F8

Organism: Homo sapiens
Source: Harmonizome dataset PFOCR Pathway Figure Associations 2024
Set type: pathway
Association: protein-pathway associations extracted from figures in published literature
Measurement: association by literature curation

T helper 2 Activation Pathway (Pathway Figure Optical Character Recognition, )

Genes (36):
SOCS3, CXCR6, TGFB1, TBX21, ITGB2, RUNX3, CCR5, CCR4, C2, VAV1, CXCR4, DLL1, STAT4, IL24, CD4, TNFRSF4, TNFSF4, CCR8, TSLP, ICOS, JUN, S1PR1, GRB2, PRKCQ, BHLHE41,
MAF, IL4, CHD4, IL31, IL33, CD28, PTGDR2, CD40, CCR3, CCR1, IKZF1

Study: PMC11125956
Link: https://pfocr.wikipathways.org/figures/PMC11125956__F8.html
